Organism: Mus musculus
Source: DIANA-TarBase v9

Targets supported by HITS-CLIP (1):
- Smim12 (small integral membrane protein 12)

Targets supported by qCLASH (1):
- Rpl39 (ribosomal protein L39)

microRNA: mmu-miR-5103
